huMAP
Organism: Homo sapiens
Source: Enrichr
Each entry lists proteins that physically interact with the named protein or belong to its complex.

PPP2R5D: PPP2R2D, PPFIA1, PPP2R5E, PPP2R1A, PPP2R5A, PPP2CA
ING1: SAP130, BRMS1, SIN3A, BRMS1L, SUDS3, ARID4A, SAP30
DPF2: SS18L1, BCL7B, ACTL6A, SMARCE1, ARID1A, SMARCA4
SMARCA2: SS18, SS18L1, BCL7B, SMARCE1, ARID1A, BRD7, SMARCA4
BRMS1: SAP130, SIN3A, BRMS1L, SUDS3, ARID4A, ARID4B, SAP30
C16orf62: COMMD9, COMMD10, COMMD3, COMMD4, CCDC22, CCDC93, VPS29
CCDC22: COMMD9, COMMD10, COMMD3, COMMD4, COMMD2, CCDC93, VPS29, COMMD5
TUBGCP6: MZT2A, NME7, TUBGCP2, TUBGCP4, MZT1
MRPS9: DAP3, MRPS28, MRPS35, MRPS21, MRPS33, MRPS22, MRPS7
RFC2: RFC4, RFC5, RFC3, RPL10, RFC1
FGL1: KLF13, AARS2, LSG1, TSR3, PRR12, TBC1D10A
PIK3R2: PIK3CB, PIK3R1, PIK3CA, WDR6, PIK3R3
CCDC59: STAU1, STAU2, LLPH, CCDC137, DDX24, KNOP1, NOL12, FTSJ3
LTV1: RBM28, CCDC137, PURA, RPS5, GLYR1, GTPBP4
FABP7: HINT1, GOT2, TAGLN, TALDO1, TAGLN2, TAGLN3, GLRX, PDCD6IP
FABP5: HINT1, FH, GOT2, TAGLN2, TAGLN3, GLRX, HSPE1, SOD2
PSMA5: PSMB8, PSMB3, PSMB1, PSME4, FBXO7, PSMB10
ATP5F1: ATP5MG, ATP5F1C, ATP5PF, ATP5ME, ATP5PO
GSR: FUBP1, MDH2, UBE2F, FUBP3, HSD17B14
AP3S1: AP3M2, RNF13, AP3D1, AP3B1, AP3M1
FUS: PICALM, HNRNPM, HNRNPL, HNRNPH3, EWSR1
GSTO1: PARK7, ENO1, ENO3, TKT, GPI
PGK1: TSFM, ENO1, ENO2, ENO3, GAPDH
COMMD1: COMMD9, COMMD10, DENND10, COMMD3, COMMD4, CCDC22, CCDC93, VPS29
NEDD1: MZT2A, TUBGCP2, TUBGCP3, TUBGCP6, TUBGCP4, TUBGCP5, MZT1
NUP98: GLE1, NUP205, NUP107, NUP43, NUP35, NUP153, NUP160, NUP37
PRPF8: RBM39, PRPF6, SART1, SF3A3, PRPF31, PRPF40A, SRSF6, SRSF11
FABP3: RIDA, HINT1, GOT2, TAGLN2, GLRX
SPECC1L: LIMCH1, MYO5A, MYH9, LIMA1, PPP1CB
MRPS25: DAP3, MRPS9, MRPS28, MRPS35, MRPS21, MRPS33, MRPS22, MRPS7
